Gene set: carboxylated
Species: Homo sapiens
Database: Harmonizome dataset GeneRIF Biological Term Annotations
Set type: biological term
Association: gene-biological term associations from literature-supported statements describing functions of genes
Measurement: association by literature curation

Genes (12):
- F9 (coagulation factor IX)
- BGLAP (bone gamma-carboxyglutamate protein)
- CDKN1A (cyclin dependent kinase inhibitor 1A)
- GGCX (gamma-glutamyl carboxylase)
- POSTN (periostin)
- VKORC1 (vitamin K epoxide reductase complex subunit 1)
- AGER (advanced glycosylation end-product specific receptor)
- TP53 (tumor protein p53)
- S100A8 (S100 calcium binding protein A8)
- S100A9 (S100 calcium binding protein A9)
- S100A12 (S100 calcium binding protein A12)
- CYP4F2 (cytochrome P450 family 4 subfamily F member 2)
